# TG(20:5(5Z,8Z,11Z,14Z,17Z)/18:1(11Z)/o-18:0)

Organism: Homo sapiens
Source: Harmonizome dataset HMDB Metabolites of Enzymes
Set type: metabolite
Association: protein-metabolite associations by manual literature curation
Measurement: association by literature curation

Genes (34):
- LIPC (lipase C, hepatic type)
- LPL (lipoprotein lipase)
- PNPLA4 (patatin like domain 4, phospholipase and triacylglycerol lipase)
- LIPA (lipase A, lysosomal acid type)
- MTTP (microsomal triglyceride transfer protein)
- CD36 (CD36 molecule (CD36 blood group))
- CPT1B (carnitine palmitoyltransferase 1B)
- DGAT1 (diacylglycerol O-acyltransferase 1)
- PNPLA3 (patatin like domain 3, 1-acylglycerol-3-phosphate O-acyltransferase)
- CEL (carboxyl ester lipase)
- APOC3 (apolipoprotein C3)
- PNLIPRP2 (pancreatic lipase related protein 2 (gene/pseudogene))
- CPT1A (carnitine palmitoyltransferase 1A)
- PLB1 (phospholipase B1)
- PNLIPRP1 (pancreatic lipase related protein 1)
- APOA5 (apolipoprotein A5)
- DGAT2 (diacylglycerol O-acyltransferase 2)
- MOGAT2 (monoacylglycerol O-acyltransferase 2)
- MOGAT1 (monoacylglycerol O-acyltransferase 1)
- APOB (apolipoprotein B)
- APOE (apolipoprotein E)
- CETP (cholesteryl ester transfer protein)
- MOGAT3 (monoacylglycerol O-acyltransferase 3)
- CES1 (carboxylesterase 1)
- LIPE (lipase E, hormone sensitive type)
- SLC27A1 (solute carrier family 27 member 1)
- CPT2 (carnitine palmitoyltransferase 2)
- LIPG (lipase G, endothelial type)
- PNLIP (pancreatic lipase)
- P4HB (prolyl 4-hydroxylase subunit beta)
- APOA4 (apolipoprotein A4)
- APOA1 (apolipoprotein A1)
- MGLL (monoglyceride lipase)
- LIPF (lipase F, gastric type)

Link: http://www.hmdb.ca/metabolites/HMDB55724
